GO term: eukaryotic translation elongation factor 1 complex
Species: Homo sapiens
Database: Gene Ontology annotations
Description: A multisubunit nucleotide exchange complex that binds GTP and aminoacyl-tRNAs, and catalyzes their codon-dependent placement at the A-site of the ribosome. In humans, the complex is composed of four subunits, alpha, beta, delta and gamma.
Identifier: GO:0005853
Parent terms: is a protein-containing complex; part of cytoplasm
Aspect: cellular component
Evidence codes: IEA electronic annotation; ISS sequence or structural similarity; NAS non-traceable author statement; TAS traceable author statement

Genes annotated directly (5):
- EEF1B2 (eukaryotic translation elongation factor 1 beta 2): part of, NAS PMID:1886777; NAS PMID:37082266; IEA
- EEF1D (eukaryotic translation elongation factor 1 delta): part of, NAS PMID:37082266; TAS PMID:8334168; IEA
- EEF1A1 (eukaryotic translation elongation factor 1 alpha 1): part of, TAS PMID:2564392; ISS
- EEF1G (eukaryotic translation elongation factor 1 gamma): part of, NAS PMID:37082266
- EEF1A2 (eukaryotic translation elongation factor 1 alpha 2): part of, IEA
